EPI-2180-1 (EZR)
Homo sapiens, Harmonizome dataset NURSA Protein Complexes

Set type: protein complex
Association: protein-protein complex associations by identification of protein in complex recovered using IP-MS
Measurement: protein complex by immuno-precipitation followed by mass spectrometry

Genes (52):
PRPF19, HNRNPU, ACTBL2, B3GLCT, HSPA8, TUBB2A, TOP2B, LMNA, HSPA2, ALYREF, RPS8, UBQLN4, EXOSC6, TUBA3E, NUCLEOLIN, MNX1, TUBB4B, RPS4X, MYH9, NAT10, EXOSC4, VIM, EZR, RPL7, NOP2,
EEF1A2, NDRG1, DDX21, TUBB, RPL10A, RPL8, EXOSC10, ACTG2, ACTG1, H2BC10, HSP90AA1, TRIP13, RPS3A, POLDIP3, HSPA5, POLR1A, HSPA6, NUMA1, PGAM5, EIF4A2, TUBB6, TUBB7P, POLR2E, HSPA1B, RPL11,
TOP2A, RBBP7
